hsa-miR-1294
Homo sapiens, DIANA-TarBase v9

Targets supported by Luciferase Reporter Assay, TRAP (1):
MYC
